# CLK3

Organism: Homo sapiens
Source: Enrichr library BioPlex 2017
Set type: proteins that physically interact with the named protein or belong to its complex
Resource: http://bioplex.hms.harvard.edu/

Genes (46):
CLK2 CDC37 PPIG NKAPD1 TRA2A NRDC UBE2O FKBP5 YTHDC1 HSP90AB3P GPATCH8 PNN PSME3 LUC7L MEPCE SAFB2 TOPORS PSME3IP1 SRSF10 JMJD6 ZNF638 HSP90AB1 HSP90AA1 ZC3H18 LUC7L2
LRRC1 SIRT1 ELAVL2 TNPO3 PPHLN1 ZC3H13 SRSF1 U2AF2 SCRIB SRRM2 RBBP6 SNIP1 SNRNP70 USP9Y PRPF38B SRSF12 VIRMA SRSF8 AHCYL2 GEMIN2 GSPT2
